GO term: spliceosomal complex assembly
Species: Schizosaccharomyces pombe
Database: Gene Ontology annotations
Description: The aggregation, arrangement and bonding together of a spliceosomal complex, a ribonucleoprotein apparatus that catalyzes nuclear mRNA splicing via transesterification reactions.
Identifier: GO:0000245
Parent terms: is a protein-RNA complex assembly; part of mRNA splicing, via spliceosome
Child terms with annotated genes: mRNA branch site recognition (1); cis assembly of pre-catalytic spliceosome (1); mRNA splice site recognition (20); U2-type prespliceosome assembly (4)
Aspect: biological process
Evidence codes: IBA biological aspect of ancestor; IEA electronic annotation; IMP mutant phenotype; ISO sequence orthology; ISS sequence or structural similarity

Genes annotated directly (8):
- cwf4 (protein Cwf4): involved in, IBA
- dsk1 (SR protein-specific kinase Dsk1): involved in, IBA
- prp10 (U2 snRNP-associated protein SF3B1): involved in, IEA; IBA
- prp12 (U2 snRNP-associated protein): involved in, ISO
- prp2 (U2 small nuclear RNA auxiliary factor small subunit, U2AF-59): involved in, IMP PMID:12374752; IBA
- prp24 (RNA-binding protein Prp24): involved in, ISO
- sap145 (U2 snRNP-associated protein Sap145): involved in, ISS
- ubp10 (ubiquitin C-terminal hydrolase Ubp10): involved in, IEA; IBA

Further genes annotated to more specific terms (26):
- SPOM_SPAC30D11.14C (RNA-binding protein)
- usp102 (U1 snRNP-associated protein Usp102)
- prp28 (U5 snRNP-associated protein Prp28)
- cwf12 (protein Cwf12)
- usp101 (U1 snRNP-associated protein Usp101)
- luc7 (U1 snRNP-associated protein Luc7)
- smb1 (Sm snRNP core protein Smb1)
- sap62 (U2 snRNP-associated protein Sap62)
- prp40 (U1 snRNP-associated protein Prp40)
- smf1 (Sm snRNP core protein Smf1)
- smd2 (Sm snRNP core protein Smd2)
- usp108 (U1 snRNP-associated protein Usp108)
- usp103 (U1 snRNP-associated protein Usp103)
- uap2 (U2 snRNP-associated protein Uap2)
- usp109 (U1 snRNP-associated protein Usp109)
- prp11 (ATP-dependent RNA helicase Prp11)
- smd1 (Sm snRNP core protein Smd1)
- smg1 (Sm snRNP core protein Smg1)
- usp107 (U1 snRNP-associated protein Usp107)
- bpb1 (zinc finger-splicing factor Bpb1)
- cxr1 (splicing factor Cxr1)
- smd3 (Sm snRNP core protein Smd3)
- uaf2 (U2 auxiliary factor small subunit Uaf2)
- sme1 (Sm snRNP core protein Sme1)
- prp39 (U1 snRNP-associated protein Prp39)
- cwf29 (RNA-binding protein Cwf29)
